# axonemal A tubule inner sheath

Organism: Rattus norvegicus
Source: Gene Ontology annotations
Aspect: cellular component
Evidence codes: IBA biological aspect of ancestor; IDA direct assay; IEA electronic annotation; ISO sequence orthology; ISS sequence or structural similarity

A structural network of microtubule inner proteins (MIPs) located inside the lumen of the A tubule of the axonemal microtubule doublet that helps stabilize the A tubule.

Genes annotated directly (6):
- Efhc1 (EF-hand domain containing 1): is active in, ISO | located in, IEA
- Efhc2 (EF-hand domain containing 2): is active in, IEA; ISO | located in, IEA
- Spmip11 (sperm microtubule inner protein 11): is active in, IBA; IEA; ISO
- Spmip8 (sperm microtubule inner protein 8): is active in, IBA; ISO
- Tekt5 (tektin 5): is active in, IDA PMID:17924527; ISO
- Tektip1 (tektin bundle interacting protein 1): is active in, IBA; IEA; ISO

Genes annotated directly: is active in, ISO (11):
- Spag8 (sperm associated antigen 8)
- Cfap95 (cilia and flagella associated protein 95)
- Cfap53 (cilia and flagella associated protein 53)
- Spmip6 (sperm microtubule inner protein 6)
- Pierce1 (piercer of microtubule wall 1)
- Pierce2 (piercer of microtubule wall 2)
- Efhb (EF hand domain family, member B)
- Cimip2b (ciliary microtubule inner protein 2B)
- Cimip2c (ciliary microtubule inner protein 2C)
- Spmip5 (sperm microtubule inner protein 5)
- Cfap68 (cilia and flagella associated protein 68)

Genes annotated directly: is active in, ISS; IEA; ISO (6):
Tekt1 Cimip2a Tekt4 Mns1 Tekt2 Tekt3

Genes annotated directly: is active in, ISS; ISO (4):
Nme7 Ribc1 Ribc2 Saxo4

Genes annotated directly: is active in, IEA; ISO (6):
Cfap107, Cfap141, Cfap161, Dusp21, Efcab6, Spmip9

Identifier: GO:0160111
Parent terms: is a cellular anatomical structure; part of A axonemal microtubule; part of axonemal microtubule doublet inner sheath
